ABaraaaaaa
Caenorhabditis elegans, WormBase anatomy annotations

embryonic cell

Identifier: WBbt:0005904
Parent terms: is a embryonic cell

Genes expressed here (3):
- egl-18 (Putative transcription factor egl-18): WBPaper00004833
- elt-6 (Transcription factor elt-6): WBPaper00004833
- hcp-3 (Histone H3-like centromeric protein hcp-3): uncertain, WBPaper00005281

Genes expressed here: WBPaper00040986 (4):
- myrf-2 (Myelin regulatory factor homolog 2, N-terminal)
- R144.3 (C2H2-type domain-containing protein)
- sup-37 (C2H2-type domain-containing protein)
- fkh-4 (Forkhead box protein fkh-4)
